Organism: Homo sapiens
Source: miEAA, miRTarBase mature

microRNAs (1):
hsa-miR-7-5p

microRNA set: CAGE1
